Gene list: PMC3470785-NIHMS377161-supplement-3.pdf-491-ZNF3 ZNF3
Species: Homo sapiens
Database: Enrichr library Rummagene transcription factors
Study: PMC3470785
Set type: gene sets mined from supplementary tables of open-access papers
Resource: https://rummagene.com/

Genes (59):
CGB1, IFI27L2, GFRA3, ABCC1, DNM1L, NAA15, LY86, FAM193A, CCS, TMED1, AGTRAP, RAI2, CGB7, CSTL1, KIR3DL3, AQP1, CGB2, KIR2DS4, KIR2DL4, LHB, AMT, MLF1, KIR3DP1, KIR2DS5, OLFML2B,
L2HGDH, KIR2DL3, STAT4, KIR3DS1, KIR2DL5A, MSX1, CGB8, RFC1, CGB5, KIR3DL1, MGAT1, MON1A, IFI27L1, SNX9, KIR2DS3, GJC1, HSPB3, PPP2R5D, DNAJC4, F2, SERPINB9, MCM5, IFI27, KIR2DL2, KIR2DS1,
KIR2DL5B, KIR2DP1, KIR2DL1, GTF3C5, SLC25A20, SAMD14, CGB3, KIR2DS2, KIR3DL2
